oocytes
Homo sapiens, Harmonizome dataset GeneRIF Biological Term Annotations

Set type: biological term
Association: gene-biological term associations from literature-supported statements describing functions of genes
Measurement: association by literature curation

Genes (123):
ABCB1 ABCC9 ABCG2 ADCYAP1 AGER AKAP7 AMH APEX1 AQP2 AQP3 AQP7 ASTL BAX BCL2 BDNF BMP15 BMP4 BPIFA1 CAPN1 CAPN2 CASP3 CASR CAST CDKN1C CFTR
CGA CHRNA7 CLCN1 CLCNKA CLCNKB CYP26B1 DCP1A DDI2 FGF10 FGF7 FIGLA FXYD1 FXYD7 FYN GABRG2 GALT GBX1 GDF9 GDNF GFRA1 GH1 GHR GHSR GLRA1 GLRA2
GNAS GRIN2B H1-8 H19 HDAC1 HLA-G HOXA1 HOXA7 HOXB7 HRK HSP90B1 HSPE1 HTR1A IL12B IL23A ITPR1 KCNA1 KCND2 KCNE1 KCNJ8 KCNQ1 KCNQ1OT1 LEP LEPR LTF
MOS MTHFR MYH10 NAMPT NTF4 NTRK2 NUMA1 PABPC1L PARN PDE3A PDGFA PDGFB PDGFRA PDGFRB PHLDA2 PIKFYVE PLCZ1 PLK1 POU5F1 PRKAG1 RIC3 SCARB1 SCN1B SCN5A SCNN1A
SCNN1B SCNN1G SGK1 SLC12A1 SLC12A3 SLC12A5 SLC1A3 SLC22A6 SLC22A8 SLC26A2 SLC36A1 SLC36A4 SLC4A1 SLC4A4 SLC5A1 SLC6A3 SLC6A4 SLC6A8 SLCO1B1 SLCO1B3 TP73 VEGFA WNK3
